# inositol hexakisphosphate kinase activity

Organism: Danio rerio
Source: Gene Ontology annotations
Aspect: molecular function
Evidence codes: IBA biological aspect of ancestor; IEA electronic annotation

Catalysis of the reaction: ATP + 1D-myo-inositol hexakisphosphate = ADP + diphospho-1D-myo-inositol-pentakisphosphate. The isomeric configuration of diphospho-1D-myo-inositol-pentakisphosphate (PP-IP5) is unknown.

Genes annotated directly (3):
- ppip5k1a (diphosphoinositol pentakisphosphate kinase 1a): enables, IEA
- ppip5k1b (diphosphoinositol pentakisphosphate kinase 1b): enables, IEA
- ppip5k2 (diphosphoinositol pentakisphosphate kinase 2): enables, IBA; IEA

Genes annotated directly: enables, IBA (4):
- ip6k1 (inositol hexakisphosphate kinase 1)
- itpka (inositol-trisphosphate 3-kinase A)
- itpkb (inositol-trisphosphate 3-kinase B)
- itpkcb (inositol-trisphosphate 3-kinase Cb)

Identifier: GO:0000828
Synonyms: IP6 kinase
Parent terms: is a phosphotransferase activity, phosphate group as acceptor; is a inositol phosphate kinase activity
